Organism: Mus musculus
Source: TransmiR v3, ChIP-seq

Level 1: binding at a predicted promoter (70):
- mmu-mir-101c
- mmu-mir-1190
- mmu-mir-1195
- mmu-mir-1199
- mmu-mir-12188
- mmu-mir-12192
- mmu-mir-12193
- mmu-mir-12206
- mmu-mir-1231
- mmu-mir-126a
- mmu-mir-140
- mmu-mir-15b
- mmu-mir-16-2
- mmu-mir-187
- mmu-mir-1893
- mmu-mir-192
- mmu-mir-194-2
- mmu-mir-1950
- mmu-mir-1967
- mmu-mir-1970b
- mmu-mir-219b
- mmu-mir-23b
- mmu-mir-24-1
- mmu-mir-27b
- mmu-mir-3060
- mmu-mir-3088
- mmu-mir-326
- mmu-mir-330
- mmu-mir-3473a
- mmu-mir-3620
- mmu-mir-6236
- mmu-mir-6367
- mmu-mir-6369
- mmu-mir-6386
- mmu-mir-6546
- mmu-mir-686
- mmu-mir-688
- mmu-mir-6898
- mmu-mir-6914
- mmu-mir-6915
- mmu-mir-6917
- mmu-mir-6921
- mmu-mir-6922
- mmu-mir-6925
- mmu-mir-6927
- mmu-mir-6937
- mmu-mir-6939
- mmu-mir-6946
- mmu-mir-6954
- mmu-mir-6967-2
- mmu-mir-6980
- mmu-mir-6981
- mmu-mir-6983
- mmu-mir-7021
- mmu-mir-7038
- mmu-mir-7051
- mmu-mir-7077
- mmu-mir-7078
- mmu-mir-7079
- mmu-mir-7081
- mmu-mir-709
- mmu-mir-7118
- mmu-mir-7215
- mmu-mir-760
- mmu-mir-7658
- mmu-mir-7660
- mmu-mir-7677
- mmu-mir-7688
- mmu-mir-8100
- mmu-mir-9769

Level 2: binding at a promoter supported by high-throughput data (19):
mmu-mir-1983, mmu-mir-26b, mmu-mir-3057, mmu-mir-3062, mmu-mir-30c-1, mmu-mir-30e, mmu-mir-486b, mmu-mir-5100, mmu-mir-5122, mmu-mir-5617, mmu-mir-6400, mmu-mir-6976, mmu-mir-7033, mmu-mir-7052, mmu-mir-7090, mmu-mir-7238, mmu-mir-7661, mmu-mir-7665, mmu-mir-8118

Transcription factor: Adnp (activity-dependent neuroprotective protein)
